microRNA set: ERBB4
Species: Homo sapiens
Database: miEAA, miRTarBase mature

microRNAs (9):
- hsa-miR-145-5p
- hsa-miR-146a-5p
- hsa-miR-146b-5p
- hsa-miR-193a-3p
- hsa-miR-19a-3p
- hsa-miR-221-3p
- hsa-miR-302b-3p
- hsa-miR-302d-3p
- hsa-miR-372-3p
